Gene list: EIF2AK3
Species: Homo sapiens
Database: Harmonizome dataset PhosphoSitePlus Substrates of Kinases
Description: eukaryotic translation initiation factor 2-alpha kinase 3. The protein encoded by this gene phosphorylates the alpha subunit of eukaryotic translation-initiation factor 2 (EIF2), leading to its inactivation, and thus to a rapid reduction of translational initiation and repression of global protein synthesis. It is a type I membrane protein located in the endoplasmic reticulum (ER), where it is induced by ER stress caused by malfolded proteins. Mutations in this gene are associated with Wolcott-Rallison syndrome. [provided by RefSeq, Jan 2010] (NCBI Entrez Gene Database, 9451)
Link: http://www.ncbi.nlm.nih.gov/gene/9451
Set type: kinase
Association: substrate-kinase associations from low-throughput or high-throughput phosphoproteomics data
Measurement: association by data aggregation

Genes (2):
- EIF2S1 (eukaryotic translation initiation factor 2 subunit alpha)
- EIF2AK3 (eukaryotic translation initiation factor 2 alpha kinase 3)
